microRNA set: CREBRF
Species: Homo sapiens
Database: miEAA, miRTarBase mature

microRNAs (150):
- hsa-miR-4268
- hsa-miR-16-5p
- hsa-miR-320d
- hsa-miR-381-3p
- hsa-miR-1246
- hsa-miR-6083
- hsa-miR-98-3p
- hsa-miR-320b
- hsa-miR-3714
- hsa-miR-374c-5p
- hsa-let-7c-3p
- hsa-miR-646
- hsa-miR-424-5p
- hsa-miR-410-5p
- hsa-miR-8066
- hsa-miR-4776-5p
- hsa-miR-421
- hsa-miR-1179
- hsa-miR-103a-3p
- hsa-miR-1207-5p
- hsa-miR-4666a-3p
- hsa-miR-3617-5p
- hsa-miR-142-5p
- hsa-miR-383-5p
- hsa-miR-223-5p
- hsa-miR-1248
- hsa-miR-195-5p
- hsa-miR-3910
- hsa-miR-4701-5p
- hsa-miR-5697
- hsa-miR-711
- hsa-miR-338-5p
- hsa-miR-4694-3p
- hsa-miR-100-3p
- hsa-miR-6868-3p
- hsa-miR-155-3p
- hsa-miR-26b-5p
- hsa-miR-1237-3p
- hsa-miR-374b-3p
- hsa-miR-5580-3p
- hsa-miR-4763-3p
- hsa-miR-136-3p
- hsa-miR-4535
- hsa-miR-320a-3p
- hsa-miR-224-3p
- hsa-miR-449b-3p
- hsa-miR-186-5p
- hsa-miR-520b-3p
- hsa-miR-15b-5p
- hsa-miR-3148
- hsa-miR-5687
- hsa-miR-9-3p
- hsa-miR-3685
- hsa-miR-6882-5p
- hsa-miR-3074-3p
- hsa-miR-372-3p
- hsa-miR-19b-3p
- hsa-miR-4750-3p
- hsa-miR-758-5p
- hsa-miR-7157-5p
- hsa-miR-1297
- hsa-miR-5006-5p
- hsa-miR-588
- hsa-miR-4524a-5p
- hsa-miR-323b-5p
- hsa-miR-641
- hsa-miR-4429
- hsa-miR-639
- hsa-miR-302c-3p
- hsa-miR-526b-5p
- hsa-miR-4773
- hsa-miR-520c-3p
- hsa-miR-302a-3p
- hsa-miR-4524b-5p
- hsa-miR-6740-3p
- hsa-let-7b-3p
- hsa-miR-3190-3p
- hsa-miR-574-5p
- hsa-miR-147a
- hsa-miR-506-3p
- hsa-miR-520e-3p
- hsa-miR-329-5p
- hsa-miR-107
- hsa-miR-5685
- hsa-miR-494-5p
- hsa-miR-3686
- hsa-miR-4465
- hsa-miR-376a-2-5p
- hsa-miR-93-5p
- hsa-miR-6838-5p
- hsa-miR-4256
- hsa-miR-3137
- hsa-miR-522-3p
- hsa-miR-302b-3p
- hsa-miR-124-3p
- hsa-miR-4755-3p
- hsa-miR-373-3p
- hsa-miR-519a-3p
- hsa-miR-503-5p
- hsa-miR-497-5p
- hsa-miR-6772-3p
- hsa-miR-1277-5p
- hsa-miR-3679-3p
- hsa-miR-3182
- hsa-miR-369-3p
- hsa-miR-6867-5p
- hsa-miR-5590-3p
- hsa-miR-873-5p
- hsa-miR-7150
- hsa-miR-6833-5p
- hsa-miR-5582-5p
- hsa-miR-5186
- hsa-miR-4272
- hsa-miR-3124-3p
- hsa-miR-655-3p
- hsa-miR-298
- hsa-let-7a-3p
- hsa-let-7f-1-3p
- hsa-miR-520a-3p
- hsa-miR-5011-5p
- hsa-miR-26a-5p
- hsa-miR-484
- hsa-miR-5694
- hsa-miR-302e
- hsa-miR-4799-5p
- hsa-miR-335-5p
- hsa-miR-519b-3p
- hsa-miR-20b-3p
- hsa-miR-4690-3p
- hsa-miR-4736
- hsa-miR-300
- hsa-miR-4448
- hsa-miR-320c
- hsa-miR-4778-3p
- hsa-miR-577
- hsa-miR-6074
- hsa-miR-15a-5p
- hsa-miR-3935
- hsa-miR-190a-3p
- hsa-miR-19a-3p
- hsa-miR-6124
- hsa-miR-155-5p
- hsa-miR-302d-3p
- hsa-miR-1184
- hsa-miR-4310
- hsa-miR-519c-3p
- hsa-miR-5197-5p
- hsa-miR-4752
- hsa-miR-520d-3p
- hsa-miR-340-5p
